Set: Narrow forehead
Species: Homo sapiens
Database: Enrichr library DisGeNET
Set type: genes associated with a disease
Resource: https://www.disgenet.org

Genes (61):
- AMER1 (APC membrane recruitment protein 1)
- PIGY (phosphatidylinositol glycan anchor biosynthesis class Y)
- SMC1A (structural maintenance of chromosomes 1A)
- ATRX (ATRX chromatin remodeler)
- BRAF (B-Raf proto-oncogene, serine/threonine kinase)
- RBBP8 (RB binding protein 8, endonuclease)
- DCHS1 (dachsous cadherin-related 1)
- AP4M1 (adaptor related protein complex 4 subunit mu 1)
- SNHG14 (small nucleolar RNA host gene 14)
- DHCR7 (7-dehydrocholesterol reductase)
- FGFR2 (fibroblast growth factor receptor 2)
- IER3IP1 (immediate early response 3 interacting protein 1)
- PYCR2 (pyrroline-5-carboxylate reductase 2)
- KCNK9 (potassium two pore domain channel subfamily K member 9)
- AP4B1 (adaptor related protein complex 4 subunit beta 1)
- PUF60 (poly(U) binding splicing factor 60)
- MAP2K2 (mitogen-activated protein kinase kinase 2)
- FRMD4A (FERM domain containing 4A)
- SC5D (sterol-C5-desaturase)
- HERC2 (HECT and RLD domain containing E3 ubiquitin protein ligase 2)
- LGI4 (leucine rich repeat LGI family member 4)
- RARS2 (arginyl-tRNA synthetase 2, mitochondrial)
- NDN (necdin, MAGE family member)
- ASPM (assembly factor for spindle microtubules)
- SNORD115-1 (small nucleolar RNA, C/D box 115-1)
- QARS
- ELN (elastin)
- MKRN3-AS1 (MKRN3 antisense RNA 1)
- MAGEL2 (MAGE family member L2)
- TCF4 (transcription factor 4)
- SMG9 (SMG9 nonsense mediated mRNA decay factor)
- PWAR1 (Prader Willi/Angelman region RNA 1)
- MKRN3 (makorin ring finger protein 3)
- NPAP1 (nuclear pore associated protein 1)
- SERPINH1 (serpin family H member 1)
- ZNHIT3 (zinc finger HIT-type containing 3)
- DOCK7 (dedicator of cytokinesis 7)
- GNPTAB (N-acetylglucosamine-1-phosphate transferase subunits alpha and beta)
- TRAPPC9 (trafficking protein particle complex subunit 9)
- SLC16A2 (solute carrier family 16 member 2)
- CCDC88A (coiled-coil and HOOK domain protein 88A)
- NBAS (NBAS subunit of NRZ tethering complex)
- AMPD2 (adenosine monophosphate deaminase 2)
- AP4E1 (adaptor related protein complex 4 subunit epsilon 1)
- FAT4 (FAT atypical cadherin 4)
- SLC12A6 (solute carrier family 12 member 6)
- MLXIPL (MLX interacting protein like)
- PPP2R5D (protein phosphatase 2 regulatory subunit B'delta)
- MED13L (mediator complex subunit 13L)
- PIGN (phosphatidylinositol glycan anchor biosynthesis class N)
- USP9X (ubiquitin specific peptidase 9 X-linked)
- SNRPN (small nuclear ribonucleoprotein polypeptide N)
- PWRN1 (Prader-Willi region non-protein coding RNA 1)
- ASXL1 (ASXL transcriptional regulator 1)
- KAT6A (lysine acetyltransferase 6A)
- SLC25A46 (solute carrier family 25 member 46)
- MEIS2 (Meis homeobox 2)
- TBCK (TBC1 domain containing kinase)
- PIGT (phosphatidylinositol glycan anchor biosynthesis class T)
- SNORD116-1 (small nucleolar RNA, C/D box 116-1)
- DYRK1A (dual specificity tyrosine phosphorylation regulated kinase 1A)
